GO term: synaptic membrane adhesion
Species: Sus scrofa
Database: Gene Ontology annotations
Description: The attachment of presynaptic membrane to postsynaptic membrane via adhesion molecules that are at least partially embedded in the plasma membrane.
Identifier: GO:0099560
Synonyms: synapse adhesion between pre- and post-synapse
Parent terms: is a cell-cell adhesion; part of synapse organization
Aspect: biological process
Evidence codes: IBA biological aspect of ancestor; IEA electronic annotation

Genes annotated directly: involved in, IBA (10):
TENM3, LRRC4, CDH9, LRRC4B, TENM4, LINGO2, LRFN1, TENM1, LRFN5, TENM2

Genes annotated directly: involved in, IBA; IEA (5):
CDH10, CDH6, GPC4, LRRC4C, PTPRF

Genes annotated directly: involved in, IEA (17):
NLGN1, IL1RAP, ELFN1, EFNA5, ITGA3, PCDH17, NTNG2, LRFN4, SLITRK1, NTNG1, FLRT3, SLITRK2, ELFN2, PTPRD, SLITRK5, SLITRK3, CADM1
